Sudden death
Homo sapiens, DisGeNET, all sources

UMLS: C0011071
Class: Pathologic Function

Score 0.3 or more (5):
CAV3, AGT, CACNA2D1, ACE, SCN10A

Score 0.1 to 0.3 (23):
SCN5A, RYR2, CACNA1C, CALM1, CASQ2, DSP, EYA4, HADHA, HRAS, JUP, MYBPC3, MYH6, MYH7, SCN1A, TNNT2, TTN, TRDN, AKAP10, TAB2, SOST, MYLK2, TECRL, SCN1A-AS1

Score below 0.1, mostly text-mined (2):
KCNQ1 RYR1
